Disease: extranodal marginal zone lymphoma of mucosa-associated lymphoid tissue
Species: Homo sapiens
Database: Alliance of Genome Resources disease annotations
Description: A marginal zone B-cell lymphoma that has material basis in mucosal tissue involved in antibody production.
Identifier: DOID:0050909
Synonyms: LYMPHOMA, MUCOSA-ASSOCIATED LYMPHOID TYPE; Lymphoma of Mucosa Associated Lymphoid Tissue; MALT lymphoma; MALT lymphoma of the dura; MALT LYMPHOMA, SOMATIC; mucosa associated lymphoid tissue lymphoma
Parent terms: is a marginal zone lymphoma
Evidence codes: IAGP association of genotype and phenotype; IEP expression pattern

Associated genes (4):
- BCL10 (BCL10 immune signaling adaptor): implicated, IAGP
- BIRC3 (baculoviral IAP repeat containing 3): implicated, IAGP PMID:21465313
- CXCR4 (C-X-C motif chemokine receptor 4): marker, IEP PMID:27544389
- HLA-DQA1 (major histocompatibility complex, class II, DQ alpha 1): implicated, IAGP PMID:16234023
